Organism: Homo sapiens
Source: Probes & Drugs

Targets (4):
- ANPEP (alanyl aminopeptidase, membrane): biochemical pActivity 4.7
- LAP3 (leucine aminopeptidase 3): biochemical pActivity 6.29
- DNPEP (aspartyl aminopeptidase): inhibitor; biochemical pActivity 6.29
- RNPEP (arginyl aminopeptidase): biochemical pActivity 4.41

Compound: PMID1738140C9
